# positive regulation of cytosolic calcium ion concentration involved in phospholipase c-activating g-protein coupled signaling pathway

Organism: Homo sapiens
Source: Harmonizome dataset GO Biological Process Annotations
Set type: biological process
Association: gene-biological process associations from curated gene annotations
Measurement: association by literature curation

Any process that increases the concentration of calcium ions in the cytosol that occurs as part of a PLC-activating G-protein coupled receptor signaling pathway. G-protein-activated PLC hydrolyses phosphatidylinositol-bisphosphate (PIP2) to release diacylglycerol (DAG) and inositol trisphosphate (IP3). IP3 then binds to calcium release channels in the endoplasmic reticulum (ER) to trigger calcium ion release into the cytosol. (Gene Ontology, GO_0051482)

Genes (14):
CALCA, HTR2C, GRM1, LPAR3, LPAR1, DRD1, AGTR1, RXFP3, CHRM2, EDN1, TGM2, S1PR1, EDNRA, F2R

Link: http://amigo.geneontology.org/amigo/term/GO:0051482
